# HOMEZ (homeobox and leucine zipper encoding)

Organism: Homo sapiens
Source: ChEA3 tissue library, hematopoietic
Content: genes co-expressed with the factor in samples of this tissue

Co-expressed genes (300):
RP11-332G1.1, HNRNPA1P25, RP11-357G3.1, MOGAT1, RNF212B, IGHV4OR15-8, RPS24P17, CARF, HMGB1P35, USP9YP34, IGHV3-79, ZFP82, CPO, IGHV3-30-2, ZNF514, H1-7, RP4-800M22.4, RPL23AP1, AC017083.2, UBE2Q2P4Y, UBE2Q2P5Y, MINDY2, RP11-463C14.1, ZNF230, RP11-393K12.4,
FAM162B, POGLUT3, FAR2P1, RP11-2C24.5, BUD31P2, RPL7AP3, CASK, GSTA7P, ATP6V1C1, RP11-468N14.11, AC093166.3, GS1-531I17.2, PHYHIP, SLFN5, WDR31, METTL24, AC024162.2, USP17L15, IGHV3-33-2, RP11-364P2.2, TSPAN3, SETP11, RP11-12A20.4, IMP3, GNMT,
TTN, UFSP2, PHF3, TMEM200A, RP11-453E17.4, RNF8, FOXJ2, NTAQ1, KCNK10, WI2-88277B6.1, RP11-454K7.2, RP11-688D15.1, RP11-317B7.2, SNRPGP1, RP11-632K20.2, PRR15, RP11-385M4.2, RP11-204M4.2, METTL2B, WBP1LP7, PDZD7, IGHVIII-20-2, RP11-728K20.1, RPSAP52, ANKMY2,
ZDHHC6, CTB-47B11.1, KBTBD6, OVOL3, RP3-375P9.2, C12orf75, DDX50, BTF3P14, C9orf40, MRPS21P9, RP11-374M1.11, RP11-792A8.3, AREL1, RHNO1, AC010886.2, RP11-375N15.1, RP11-361M4.1, ZNF440, ETFDH, DLX2, RP11-463C8.4, RP11-20O24.4, RNF157, RP11-561N12.5, GRPEL2,
SETP6, SCAI, WDR62, TPI1P2, CFDP1, RP11-142L1.3, DSEL, RP11-493L12.6, GAPDHP71, GUSBP9, AC009500.2, AIMP1P1, RPL23AP27, FMO4, RP11-157L3.10, AK2P2, NDUFB8P1, RP11-269C4.1, RSAD1, GLRXP1, AC002543.2, DDX50P2, TMEM186, SERPINB12, OR5J7P,
OR4C4P, KCTD20, LIN7B, LHCGR, RP11-748L13.7, HPS5, NARS2, ANKRD50, CXADRP1, RP11-111F16.2, EIF2S2P2, RP11-262H14.11, RP1-149A16.16, RP11-419L20.2, PCDH11Y, PRRC1, USP17L23, CFAP90, FEZ2, TSPYL6, TBC1D3B, ABRA, ALDH7A1P1, C2CD4A, KIAA0586,
CDKL2, RP11-362B23.1, KCNA6, WNT7B, RP3-415N12.1, PSMC1P6, AC005588.2, CTD-2027G2.1, HSD17B12, TMSB4XP2, LINC03042, RPS3P2, RCAN3, PCDHB11, PPP4R3B, CELP, ZDHHC24, TUBBP11, TOR1B, CLEC4A, KIAA0513, CPNE2, TRNAU1AP, AC138517.4, LYRM7,
TRBVB, MGST3, DSG1, MCIDAS, YRDCP3, IRF5P1, CH17-248H7.3, FBXW10, RP11-219H23.2, H3P12, DPRXP5, OR6X1, RP11-643G16.4, RP11-79C6.1, RP11-745H7.1, PSMG1, RP11-488L18.6, NKRF, PTCD2, ACCSL, RP3-352A20.1, MRRFP1, RP11-345J13.1, FRG2, RP11-583F2.1,
LILRP1, ATP5MGP5, ZNF320, AL138479.3, IGLVI-68, PRAMEF2, RPS29P13, RP11-321E2.13, CYCSP41, SPATA31F1, CTD-2200P10.3, TRAPPC2P4, RP11-686D22.2, RP11-321E2.11, RP11-119F7.6, CHRDL2, CTB-47B8.4, C5AR2, FTHL17, KRTAP4-5, GNG3, NFXL1, MRPS18AP1, POFUT4, KLKB1,
RPS3AP25, TACC2, SIDT1, YBX1P1, CTC-484M2.1, RPL17P26, RP11-536C10.14, CH17-125A10.1, PLEKHH1, TPM3P4, RP11-69L16.6, OR5D2P, RP11-589C21.2, DRC9, RP11-701B6.1, RP11-989E6.11, RP11-296O14.1, SNF8, RP11-435F17.1, CPSF2, GAPDHP31, ZNF718, AKAP8P1, SRL, NREP,
RP11-311D14.1, RP11-294C11.5, RP11-809N15.3, UBLCP1, NLN, AC005539.2, SMUG1, PAICS, CHRM3, FABP12, VSIG1, FXN, RP11-64D22.1, RP11-62J1.3, RPS3AP5, ATP6AP1L, OPRM1, CTD-2195M15.1, RP11-1029M24.4, RP11-849F2.10, RPS10P3, AC010468.1, ENDOV, CCDC8, CHST6,
BANF2, RP11-49C9.2, RP11-517P14.7, USP49, LGMNP1, SLC60A2, FAM227A, RP11-163O19.10, PTMAP5, RPL13AP25, DDX25, REX1BD, FRMPD1, LCN15, CTAGE15, TTC21B, GSG1L2, RP11-178C3.1, RP11-77K12.1, RP11-708L7.7, MMP13, UTP20, CHCHD2P8, TMC3, CTB-2L9.1
